protein complex oligomerization
Arabidopsis thaliana, Gene Ontology annotations

The process of creating protein oligomers, compounds composed of a small number, usually between three and ten, of component monomers; protein oligomers may be composed of different or identical monomers. Oligomers may be formed by the polymerization of a number of monomers or the depolymerization of a large protein polymer.

Identifier: GO:0051259
Synonyms: protein oligomer assembly; protein oligomer formation; protein oligomerization
Parent terms: is a protein-containing complex assembly
Child terms with annotated genes: protein hexamerization (2); protein homooligomerization (36); protein tetramerization (18); protein heterooligomerization (6); protein trimerization (7)
Aspect: biological process
Evidence codes: IBA biological aspect of ancestor; IDA direct assay; IEA electronic annotation

Genes annotated directly (5):
- AT1G59860 (HSP20-like chaperones superfamily protein): involved in, IDA PMID:11576425; IBA
- AT5G06410 (DNAJ heat shock N-terminal domain-containing protein): involved in, IEA
- COR15A (cold-regulated 15a): involved in, IDA PMID:17384167
- TDX (tetraticopeptide domain-containing thioredoxin): involved in, IDA PMID:19293385
- TRX3 (thioredoxin 3): involved in, IDA PMID:19339505

Genes annotated directly: involved in, IBA (12):
- ATHSP22.0 (HSP20-like chaperones superfamily protein)
- AT2G29500 (HSP20-like chaperones superfamily protein)
- AT5G37670 (HSP20-like chaperones superfamily protein)
- AT1G53540 (HSP20-like chaperones superfamily protein)
- AT4G21870 (HSP20-like chaperones superfamily protein)
- AT1G07400 (HSP20-like chaperones superfamily protein)
- AT2G19310 (HSP20-like chaperones superfamily protein)
- HSP17.6A (heat shock protein 17.6A)
- HSP17.4 (heat shock protein 17.4)
- HSP18.2 (heat shock protein 18.2)
- AT1G54050 (HSP20-like chaperones superfamily protein)
- HSP17.6II (17.6 kDa class II heat shock protein)

Further genes annotated to more specific terms (50):
- AARE (acylaminoacyl-peptidase-like protein)
- ALB3 (63 kDa inner membrane family protein)
- APS3 (Pseudouridine synthase/archaeosine transglycosylase-like family protein)
- ARGAH1 (arginase)
- AT1G01710 (acyl-CoA thioesterase II)
- AT2G24240 (BTB/POZ domain with WD40/YVTN repeat-like protein)
- AT3G09030 (BTB/POZ domain-containing protein)
- AT4G00520 (Acyl-CoA thioesterase family protein)
- AT4G04340 (ERD (early-responsive to dehydration stress) family protein)
- AT4G29530 (Pyridoxal phosphate phosphatase-related protein)
- AT4G30940 (BTB/POZ domain with WD40/YVTN repeat-like protein)
- AT5G41330 (BTB/POZ domain with WD40/YVTN repeat-like protein)
- AtVEX1 (Nodulin MtN3 family protein)
- CAO (chloroplast signal recognition particle component (CAO))
- CINV1 (cytosolic invertase 1)
- CPN20 (chaperonin 20)
- CPSRP54 (chloroplast signal recognition particle 54 kDa subunit)
- DHNAT1 (Thioesterase superfamily protein)
- DHNAT2 (Thioesterase superfamily protein)
- EHD1 (EPS15 homology domain 1)
- EHD2 (EPS15 homology domain 2)
- FIP2
- FUM1 (fumarase 1)
- FUM2 (FUMARASE 2)
- GAMMA CA1 (gamma carbonic anhydrase 1)
- GAMMA CA2 (gamma carbonic anhydrase 2)
- GAMMA CA3 (gamma carbonic anhydrase 3)
- GAPA (glyceraldehyde 3-phosphate dehydrogenase A subunit)
- HDA15 (histone deacetylase 15)
- LEA4-5 (Late Embryogenesis Abundant 4-5)
- MGL (methionine gamma-lyase)
- MYC2 (Basic helix-loop-helix (bHLH) DNA-binding family protein)
- PEPC1 (Pyridoxal phosphate phosphatase-related protein)
- PPC1 (phosphoenolpyruvate carboxylase 1)
- PS2
- REF6 (relative of early flowering 6)
- SUN1 (SAD1/UNC-84 domain protein 1)
- SUN2 (SAD1/UNC-84 domain protein 2)
- SWEET1 (Nodulin MtN3 family protein)
- SWEET11 (Nodulin MtN3 family protein)
- SWEET12 (bidirectional sugar transporter SWEET12-like protein)
- SWEET16 (Nodulin MtN3 family protein)
- SWEET17 (Nodulin MtN3 family protein)
- SWEET2 (Nodulin MtN3 family protein)
- SWEET3 (Nodulin MtN3 family protein)
- SWEET4 (Nodulin MtN3 family protein)
- SWEET6 (Nodulin MtN3 family protein)
- SWEET7 (Nodulin MtN3 family protein)
- SWEET8 (Nodulin MtN3 family protein)
- TTL
